# sodium ion homeostasis (GO:0055078)

Organism: Danio rerio
Source: FishEnrichr library GO Biological Process GeneRIF
Set type: genes linked to the term through PubMed papers that mention both

Genes (13):
192346, agt, ap1b1, atp1a1a.1, atp6v1aa, cldnb, edn1, ednraa, gcm2, prl, pth1a, slc12a10.2, slc9a3.2
